PMC9220295-NIHMS1696694-supplement-MMC1.xlsx-Down-regulated-Unnamed 1
Homo sapiens, Enrichr library Rummagene signatures

Study: PMC9220295
Set type: gene sets mined from supplementary tables of open-access papers
Resource: https://rummagene.com/

Labelled down (160):
AARS1, ABHD10, ACTR10, ADCY7, ADH1A, ADH1B, ADH1C, ADH5, AGPS, AHNAK2, AKR1B10, AKR1B15, AKR1C1, AKR1C2, AKR1C3, AKR1C4, ALDH3A2, ANGPTL7, ANTXR2, ANXA4, ARAP1, ASNS, BBS2, BET1L, BRINP1,
CASTOR2, CASTOR3P, CAT, CAVIN3, CBR1, CD248, CDC123, CHPF2, CNPY2, COG6, COX14, DEPP1, EAPP, EHD3, EPRS1, ERH, FBXO38, FBXW2, FHIP2A, FIBIN, FTO, GAS1, GCLM, GLT8D1, GOLGA5,
GOPC, GORASP2, GOSR2, HIBADH, HIKESHI, IDH1, IRF2BPL, IRX1, KANK2, KITLG, KLHDC3, LMX1B, LRFN4, LRIG3, MAGEH1, MARVELD1, MAT2B, METTL5, MGAT2, MKRN2, MNAT1, MRFAP1, MRFAP1L1, MRPL40, MRPS17,
MRPS23, MVP, MXD4, NAE1, NDUFA12, NDUFA9, NDUFV3, NFU1, NIPSNAP2, NQO1, PARN, PARP4, PCDH18, PCK2, PCMTD2, PCNA, PDE5A, PDGFRA, PDHB, PIK3R1, PITX2, PLPP3, PPP1R12B, PREB, PRRC1,
PSAT1, PSMA3, PSMA4, PSMB3, PSMB6, PSMC2, PSMG1, PSMG4, PXK, RDH10, RETREG3, REXO2, RPE, RPEL1, RPS27L, SACM1L, SCAMP2, SKIC8, SLC1A5, SLC2A10, SLC35B3, SMARCE1, SNRPC, SRI, SRXN1,
STARD7, STAT2, SUMO1, TBX2, THYN1, TIMM8B, TMEM204, TNFRSF1A, TNRC18, TNS2, TP53, TRAPPC1, TRAPPC11, TRAPPC2L, TRIAP1, TRIM27, TSEN15, TSN, TSNAX, TTC8, TXNDC9, TXNIP, TXNRD1, UBA3, UFL1,
UQCR10, UROD, VPS29, VPS35, VPS36, WNT5B, ZBED5, ZFHX4, ZFYVE21, ZNF280D
